Organism: Xenopus tropicalis
Source: Gene Ontology annotations
Aspect: biological process
Evidence codes: IBA biological aspect of ancestor; IEA electronic annotation

Genes annotated directly (5):
- gaa (alpha glucosidase): acts upstream of or within, IEA | involved in, IBA
- agl (amylo-alpha-1,6-glucosidase and 4-alpha-glucanotransferase): acts upstream of or within, IEA | involved in, IBA
- pygm: involved in, IBA
- pygb: involved in, IBA
- pygl: involved in, IBA

Further genes annotated to more specific terms (10):
- rb1cc1 (RB1 inducible coiled-coil 1)
- stbd1 (starch binding domain 1)
- wdr45 (WD repeat domain 45)
- wdr45b (WD repeat domain 45B)
- atg12 (autophagy related 12)
- wipi2 (WD repeat domain, phosphoinositide interacting 2)
- atg3 (autophagy related 3)
- wipi1 (WD repeat domain, phosphoinositide interacting 1)
- atg2b (autophagy related 2B)
- atg2a (autophagy related 2A)

GO term: glycogen catabolic process
The chemical reactions and pathways resulting in the breakdown of glycogen, a polydisperse, highly branched glucan composed of chains of D-glucose residues.
Identifier: GO:0005980
Synonyms: glycogen breakdown; glycogen catabolism; glycogen degradation; glycogenolysis
Parent terms: is a glycogen metabolic process; is a glucan catabolic process
Child terms with annotated genes: glycophagy (10)
